# PMC6547541-13059 2019 1713 MOESM2 ESM.xlsx-Clo DN-Unnamed 45

Organism: Homo sapiens
Source: Enrichr library Rummagene signatures
Set type: gene sets mined from supplementary tables of open-access papers
Resource: https://rummagene.com/

Labelled down (41):
LTBR NEK3 OCEL1 OPLAH OTUD7B PBX1 PDCD11 PDSS2 PRKDC PTPA RB1CC1 RNPEPL1 RPIA RPS2 RPS6KA4 SETMAR SHPK SLC25A15 SLC25A19 SLC25A30 SMPDL3B SNRPA SPRED2 SPRY1 STOX1
TFE3 TMEM129 TP53INP1 TRIB2 TRIM62 U2AF2 UBXN8 ULBP1 ULBP2 ULBP3 WDR93 WIPF2 WIZ ZBTB16 ZNF384 ZNF664

Study: PMC6547541
